neutrophil migration
Macaca mulatta, Gene Ontology annotations

The movement of a neutrophil within or between different tissues and organs of the body.

Identifier: GO:1990266
Parent terms: is a granulocyte migration
Child terms with annotated genes: neutrophil chemotaxis (33); neutrophil extravasation (3)
Aspect: biological process
Evidence codes: IBA biological aspect of ancestor; IEA electronic annotation

Genes annotated directly (2):
- UMOD (uromodulin): involved in, IBA; IEA
- GP2 (glycoprotein 2): involved in, IBA

Genes annotated directly: involved in, IEA (6):
- DAPK2 (death associated protein kinase 2)
- EMP2 (epithelial membrane protein 2)
- IRAK4 (interleukin 1 receptor associated kinase 4)
- ITGB2 (integrin subunit beta 2)
- JAGN1 (jagunal homolog 1)
- WDR1 (WD repeat domain 1)

Further genes annotated to more specific terms (34):
A0A5F7Z9Q7, CCL27, CCL28, CCL3, CD300H, CXADR, CXCL10, CXCL13, CXCL17, CXCL6, CXCL8, CXCL9, CXCR1, CXCR2, DPEP1, EDN2, EDN3, GBF1, GPR35, JAML, LGALS3, LOC701946, PECAM1, PF4, PF4V1,
PIK3CA, PIKFYVE, PPBP, PPIA, PPIB, S100A8, S100A9, SYK, TREM1
